Set: NADH dehydrogenase complex assembly (GO:0010257)
Species: Caenorhabditis elegans
Database: WormEnrichr library Coexpression Predicted GO Biological Process 2018
Set type: genes predicted for the term from their co-expression with genes already linked to it

Genes (198):
aps-1 aqp-1 arl-1 asg-1 asg-2 atp-5 B0250.5 bckd-1B C11D2.7 C14B9.10 C25G4.2 C32E8.9 C34C12.8 C43E11.9 C45E5.1 C47G2.3 cex-2 ciao-1 clk-1 clpp-1 coa-6 coq-3 coq-5 cox-15 cox-17
cox-6A cox-7C cpr-8 cps-6 cpz-2 cri-3 cuc-1 cyc-2.1 cyn-3 dad-1 daf-31 ddp-1 der-2 dhod-1 djr-1.1 dlc-2 dnj-21 dph-3 dpm-1 ech-5 ech-7 eif-2beta eif-3.F eif-3.K emg-1
etfa-1 exos-7 F07A11.5 F09E5.3 F37F2.2 F45G2.8 F45G2.9 F53E10.6 F58F12.1 fecl-1 gas-1 got-1.2 gsto-1 gta-1 gtf-2A2 haao-1 har-1 hmgs-1 hrg-4 ife-1 ife-2 immp-1 iscu-1 K12H4.3 let-754
lias-1 lon-3 lon-8 lpd-8 lsm-6 mai-2 manf-1 mev-1 mlc-2 mppa-1 mrpl-1 mrpl-10 mrpl-11 mrpl-13 mrpl-16 mrpl-2 mrpl-20 mrpl-23 mrpl-24 mrpl-39 mrpl-41 mrpl-47 mrpl-51 mrpl-55 mrpl-58
mrps-11 mrps-12 mrps-15 mrps-17 mrps-18A mrps-18B mrps-2 mrps-21 mrps-24 mrps-6 mrps-7 mtss-1 natb-1 ndab-1 ndab-2 ndua-7 ndub-3 nduf-6 nduf-7 nduf-9 ndus-8 nduv-2 ndx-4 nobh-1 nol-16
npp-20 nspg-6 nubp-1 nuo-4 pfd-1 pfd-5 pfn-3 phb-2 popl-7 prdx-6 psmd-9 psme-3 ptps-1 R07E4.3 R102.4 R10E4.9 rab-19 romo-1 rpl-10L rpl-14 rpl-22 rpl-26 rpl-29 rpl-34 rpl-35
rplp-1 rps-15 rps-16 rps-19 rps-23 rps-9 rsl-24D1 sdhd-1 sec-61.B sec-61.G sel-9 slc-36.2 sod-2 spcs-1 spcs-3 swt-7 T02G5.7 T02H6.11 T27E9.2 taf-13 timm-17B.1 timm-23 tin-10 tin-13 tin-9.1
tmed-4 tmem-208 tomm-20 tomm-7 trx-4 ubc-14 ubh-3 upb-1 vha-1 vha-17 vha-4 W09C5.1 Y116A8C.30 Y22D7AL.10 Y39B6A.3 Y39B6A.34 Y47D3A.21 Y82E9BR.3 ZK1127.4 ZK1127.5 ZK512.4 znf-593 znf-622
